Hypochromic Microcytic Anemia with Iron Overload 1
Homo sapiens, Rat Genome Database disease ontology annotations

Identifier: DOID:9005215
Synonyms: AHMIO1; ANEMIA, HYPOCHROMIC MICROCYTIC, WITH IRON OVERLOAD 1; SLC11A2-RELATED CONDITION
Parent terms: is a sideroblastic anemia; is a Hypochromic Microcytic Anemia with Iron Overload
Evidence codes: IAGP association of genotype and phenotype

Genes annotated directly (1):
- SLC11A2 (solute carrier family 11 member 2): IAGP from ClinVar; IAGP from OMIM; IAGP from ClinVar PMID:25741868; 1 more
